Organism: Mus musculus
Source: CellMarker 2.0
Tissue: Brain
Condition: Glioma

Marker genes (5):
- Adm (adrenomedullin): review (PMID 33692572)
- Arg1 (arginase, liver): review (PMID 33692572)
- FI3a1: review (PMID 33692572)
- Mrc1 (mannose receptor, C type 1): review (PMID 33692572)
- Serpinb2 (serine (or cysteine) peptidase inhibitor, clade B, member 2): review (PMID 33692572)

Cell type: M2 macrophage, Brain, Glioma
Cell Ontology: CL:0000890
Papers: Multifaceted microglia - key players in primary brain tumour heterogeneity. Nature reviews. Neurology 2021 (PMID 33692572)
